Organism: Homo sapiens
Source: miEAA, miRWalk GO mature

microRNAs (42):
hsa-miR-16-5p, hsa-miR-335-5p, hsa-miR-769-3p, hsa-miR-559, hsa-miR-31-5p, hsa-miR-1-3p, hsa-let-7d-5p, hsa-miR-877-3p, hsa-miR-155-5p, hsa-miR-7-5p, hsa-miR-34a-5p, hsa-miR-625-5p, hsa-miR-320a-3p, hsa-miR-124-3p, hsa-miR-454-3p, hsa-let-7e-5p, hsa-miR-215-5p, hsa-miR-331-3p, hsa-miR-542-3p, hsa-miR-145-5p, hsa-miR-196a-5p, hsa-miR-423-5p, hsa-miR-130b-5p, hsa-miR-744-5p, hsa-miR-661,
hsa-miR-29a-3p, hsa-miR-125b-5p, hsa-miR-192-5p, hsa-miR-320b, hsa-miR-138-5p, hsa-miR-193b-3p, hsa-miR-30a-5p, hsa-let-7b, hsa-miR-615-3p, hsa-miR-615-5p, hsa-miR-484, hsa-miR-122-5p, hsa-miR-1229-3p, hsa-miR-21-5p, hsa-miR-18a-3p, hsa-let-7b-5p, hsa-miR-222-3p

microRNA set: GO0043034 costamere
